Organism: Homo sapiens
Source: DSigDB
Evidence: approved drug, ChEMBL activity

Targets (4):
- CYP2D6 (cytochrome P450 family 2 subfamily D member 6 (gene/pseudogene))
- OPRK1 (opioid receptor kappa 1)
- CYP1A2 (cytochrome P450 family 1 subfamily A member 2)
- CYP3A4 (cytochrome P450 family 3 subfamily A member 4)

Compound: nalbuphine
